Disease: First myocardial infarction
Species: Homo sapiens
Database: DisGeNET, all sources
UMLS: C1273976
Class: Disease or Syndrome

Score below 0.1, mostly text-mined (17):
F5, PLAT, CD14, CPB2, ACE, F2, IL1RN, IL6, LDLR, LGALS3, MTHFR, NOS3, PLG, PON1, PON2, VWF, CARD8
